Organism: Mus musculus
Source: miEAA, GO Annotations indirect mature

microRNAs (3):
mmu-let-7a-5p, mmu-miR-196a-5p, mmu-miR-33-5p

microRNA set: mesodermal-endodermal cell signaling (GO:0003131)
